microRNA set: GO0055098 response to low density lipoprotein particle stimulus
Species: Homo sapiens
Database: miEAA, miRWalk GO mature

microRNAs (23):
hsa-miR-27a-3p hsa-miR-26b-5p hsa-miR-335-5p hsa-miR-26a-5p hsa-miR-93-5p hsa-miR-19a-3p hsa-miR-758-3p hsa-miR-877-5p hsa-miR-331-3p hsa-miR-375-3p hsa-miR-33b-5p hsa-miR-130b-3p hsa-miR-28-5p hsa-miR-138-5p hsa-miR-124-3p hsa-miR-20b-5p hsa-miR-33a-5p hsa-miR-1-3p hsa-miR-215-5p hsa-miR-92a-3p hsa-miR-192-5p hsa-miR-130a-3p hsa-miR-27b-3p
